GO term: D-aminoacyl-tRNA deacylase activity
Species: Dictyostelium discoideum
Database: Gene Ontology annotations
Description: Catalysis of the reaction: a D-aminoacyl-tRNA + H2O = a D-alpha-amino acid + a tRNA + H+.  Removal of a D-amino acid from a charged tRNA.
Identifier: GO:0051499
Parent terms: is a aminoacyl-tRNA deacylase activity
Child terms with annotated genes: D-tyrosyl-tRNA(Tyr) deacylase activity (1)
Aspect: molecular function
Evidence codes: IEA electronic annotation; ISS sequence or structural similarity

Genes annotated directly (1):
- dtd (D-tyrosyl-tRNA deacylase): enables, IEA; ISS
